Organism: Mus musculus
Source: miEAA, miRTarBase mature

microRNAs (1):
- mmu-miR-425-5p

microRNA set: Gucy1a3
